Organism: Canis lupus familiaris
Source: Gene Ontology annotations
Aspect: biological process
Evidence codes: IEA electronic annotation

Genes annotated directly (2):
- TP63 (tumor protein p63): involved in, IEA
- LBH (LBH regulator of WNT signaling pathway): involved in, IEA

GO term: positive regulation of somatic stem cell population maintenance
Any process that activates or increases the frequency, rate or extent of somatic stem cell population maintenance.
Identifier: GO:1904674
Synonyms: up regulation of somatic stem cell population maintenance; up-regulation of somatic stem cell population maintenance; upregulation of somatic stem cell population maintenance
Parent terms: is a positive regulation of stem cell population maintenance; is a regulation of somatic stem cell population maintenance
Regulates: positively regulates somatic stem cell population maintenance
